# SPI1 (Spi-1 proto-oncogene) (part 3 of 12)

Organism: Homo sapiens
Source: UniBind robust binding sites
Method: ChIP-seq peaks with a well-placed motif match, within 1000 bases of a transcription start site; from most of the collection's experiments

Genes with a site, most supported first, continued:
PPP2R2A, TRIM35, FBXO16, AC068672.1, PLEKHA2, GOLGA7, IKBKB-DT, IKBKB, THAP1, ENSG00000286837, HGSNAT, SDCBP, STK3, MIR1204, LINC01235, ENSG00000289159, ZFAND5, ENSG00000288865, ENSG00000237072, AOPEP, AL157936.1, ZNF782, PTBP3, PTGS1, AL158151.4,
TSC1, RALGDS, NPDC1, LOC101928389, PPEF1, ENSG00000228275, XPNPEP2, SASH3, AL023653.1, EOLA1-DT, AURKAIP1, VAMP3, RNU6-37P, SPEN, SPEN-AS1, ALDH4A1, MICOS10, ENSG00000158747, MICOS10-DT, ENSG00000270136, C1QB, SYTL1, SESN2, ENSG00000277916, AL136115.1,
MRPS15, ERMAP, SVBP, TESK2, ENSG00000288208, MMACHC, CCDC163, ENSG00000227857, NENFP1, USP1, MIER1, WLS, AL035412.1, LRRC7-AS1, FUBP1, DBT, ENSG00000230287, TAF13, TAFA3, RNVU1-17, LIX1L-AS1, RBM8A, ENSG00000280778, POLR3GL, ANKRD34A,
ENSG00000228626, UBE2Q1, LOC105371729, SSR2, LAMTOR2, CD1C, NDUFS2, ENSG00000289141, NUF2, RGS5, LOC127814295, ANKRD36BP1, Z97200.1, NFASC, FCMR, CD46, ENSG00000203709, TGFB2, ENSG00000232480, NVL, ENSG00000286719, MIR1182, ARID4B, GGPS1, ZNF695,
CELF2, MEIG1, ARMC3, NRP1, ZNF248, ENSG00000236514, ENSG00000248682, NEFMP1, RHOBTB1, JMJD1C, AL133551.1, CCAR1, DDX21, COL13A1, AC073176.2, ENSG00000230526, ECD, FAM149B1, ENSG00000228055, BLNK, LCOR, PI4K2A, R3HCC1L, ENSG00000257582, ENSG00000289301,
LOC124900296, INPP5F, ATE1, EDRF1-DT, EDRF1, AL158835.2, NUP98, TRIM22, AL078612.1, CSTF3, HIPK3, CAT, EHF, FAM111A, MUS81, ANKRD13D, CORO1B, NDUFV1, NDUFV1-DT, C11orf24, LOC105369363, NUMA1, LRRC51, LRTOMT, ENSG00000288809,
ENSG00000255065, ENSG00000287245, FXYD2, ATP5MG, AP001267.1, ENSG00000255121, AP002762.2, RNU4-86P, FLI1, KCNJ5-AS1, ENSG00000283138, AC125494.3, EMG1, PHB2, ENSG00000290146, RPS20P29, ETV6, ENSG00000252204, LOC100421126, PFKM, ENSG00000258051, CCNT1, PRKAG1, CERS5, ENSG00000251151,
HOXC4, SMUG1, AC079313.2, ENSG00000274823, NACA, RNU6-1271P, METTL25, CCDC59, ENSG00000257820, METAP2, KCTD10, ENSG00000288863, TRIAP1, GATC, KMT5A, ENSG00000279334, RPS6P21, MTMR6, LINC00427, AKAP11, ENSG00000226519, RUBCNL, FNDC3A, RNA5SP33, ING1,
AL139384.2, ATP11A, ENSG00000274922, LOC101929718, TOX4, RAB2B, MRPL52, AJUBA, DHRS4L1, LTB4R, KHNYN, CBLN3, EAPP, SNX6, CNIH1, SOCS4, WDHD1, LOC101927702, ESR2, ARG2, LOC107984709, MIDEAS, MIDEAS-AS1, VIPAS39, AHSA1,
HISLA, CCDC88C, TRIP11, BDKRB1, ENSG00000260806, PAPOLA, SETD3, ENSG00000289049, LOC105370791, TP53BP1, PDIA3, CATSPER2P1, GATM, LOC105370802, ENSG00000259235, DTWD1, FAM227B, ANXA2, LACTB, MIR422A, AAGAB, RN7SL278P, SKIC8, AC090607.5, IREB2,
RNU6-796P, HMGB1P43, RAB40C, MLST8, LOC101929566, SOCS1, BFAR, OTOA, ENSG00000260247, SEPTIN1, ZNF785, AC093249.2, CFAP119, RNF40, AC074050.2, CLUHP3, ENSG00000259874, CNEP1R1, ADCY7, MT1H, RSPRY1, CIAPIN1, COQ9, NIP7, COG8,
ENSG00000260156, VPS9D1, MYO1C, RPA1, SMYD4, HASPIN, GP1BA, ASGR2, CLDN7, ALOXE3, ODF4, AC135178.4, LOC124903956, KSR1, SSH2, AC011840.3, ENSG00000279431, ENSG00000290928, ADAP2, PCGF2, PIP4K2B, RARA, TSPOAP1-AS1, SMARCD2, FDXR,
SUMO2, ERLN, CSNK1D, ENSG00000287737, MYL12A, AP005329.3, MYL12B, MYL12-AS1, ESCO1, GALNT1, MBD1, ENSG00000278330, ELANE, FZR1, AC008742.1, MIR4748, CALR, MRI1, PTGER1, AKAP8, AC005785.1, TPM4, SLC35E1, LOC105372295, ABHD8,
TSSK6, NDUFA13, ENSG00000258674, SDHAF1, ZNF573, ENSG00000267422, SIPA1L3, WDR87, HNRNPL, SERTAD3, ZNF574, ENSG00000289115, ZNF227, APOC1, AC007193.2, CARD8-AS1, PPP1R15A, NUCB1, NR1H2, LILRB2, LILRA1, ENSG00000225370, ERVK3-1, PPM1G, EIF2AK2,
EML4-AS1, PRKCE, LOC105374593, ETAA1, LINC01829, LINC01816, AC073263.2, CNOT11, BUB1, LOC105373554, LINC01823, LIMS2, DARS1, ENSG00000283657, FASTKD1, SF3B1, SNORD70B, PIKFYVE, TTLL4, GAPDHP49, RNU6-624P, RNU6-107P, AC112721.2, RBCK1, MAVS,
KIF16B, BCL2L1, TPX2, ENSG00000289492, ITCH, ENSG00000289720, CPNE1, RBM12, EPB41L1, SLA2, TTPAL, PIGT, CSE1L, CSE1L-DT, ZFP64, STX16, STX16-NPEPL1, CLDN14, HLCS, LINC00896, IGLV4-60, PRAME, PRAME-AS, IGLV3-7, ENSG00000231933,
Z99774.1, ENSG00000275942, PITPNB, TTC28-AS1, ENSG00000277460, ASCC2, AC004832.5, SEC14L6, DUSP18, RAC2, SH3BP1, ENSG00000285304, RPS19BP1, AC037193.1, ENSG00000291078, CHCHD4, TMEM43, XPC, LSM3, LZTFL1, SLC26A6, ARIH2, ARIH2OS, RNF123, PPM1M,
NEK4, AC112219.2, ENSG00000213300, MIR4444-2, AC117481.1, POLQ, OSBPL11, PIK3R4, TOPBP1, ENSG00000291042, ANAPC13, ZBTB38, PLS1, AC092944.1, RPL22L1, KLHL6, HTR3D, ENSG00000290021, XXYLT1-AS2, RN7SL36P, ACAP2, AC069213.1, PCYT1A, MXD4, MSANTD1,
MRFAP1, MRFAP1L1, DHX15, RPL21P45, REST, FTLP10, CXCL8, MTHFD2L, AC093677.2, HNRNPD, ENSG00000272677, MIR1255A, ANXA5, IL2, ARFIP1, TIGD4, ENSG00000231841, TMEM131L, ENSG00000250910, CTSO, RPL9P16, ENSG00000227765, IRF2-DT, AC099343.4, UFSP2,
CFAP96, FRG1, FRG1-DT, BRD9, OTULINL, NIPBL-DT, NIPBL, CETN3, CETN3-AS1, MCTP1, LOC105379100, NREP-AS1, PHAX, C5orf63, ENSG00000279446, AC011416.3, C5orf15, SAR1B, ENSG00000232174, ENSG00000280987, ENSG00000249689, RNF14, ENSG00000253865, SYNPO-AS2, GM2A,
ATOX1, G3BP1, LOC100652758, KCNIP1, LOC105377730, TRIM52, ENSG00000248275, MIR4645, ENSG00000217746, BLOC1S5, BLOC1S5-TXNDC5, TFAP2A, MAK, SOX4, KIAA0319, TRIM38, OR2W1-AS1, STK38, C6orf89, DAAM2-AS1, C6orf132, ENSG00000270761, CENPQ, MMUT, MCM3,
NPM1P36, MIR2113HG, CEP85L, PEX7, CCDC28A, CCDC28A-AS1, AL138916.2, ENSG00000288910, EZR, IGF2R, CARD11, RPA3, IGF2BP3, ENSG00000227014, NOD1, SNORA9, CDK6-AS1, ATP5MF, ATP5MF-PTCD1, ZKSCAN5, PILRA, FBXO24, PSMC2, CTB-30L5.1, LINC02577,
LOC102724434, POT1, ENSG00000286214, RNU1-58P, BRAF, TRBV22-1, ZNF425, RN7SL521P, ZNF212, FABP5P3, LINC01003, NOM1, ENSG00000291048, MTMR9, AF131216.4, BMP1, RHOBTB2, TNFRSF10A, TNFRSF10A-DT, CHMP7, LOC107986935, ENSG00000254065, ENSG00000287301, CHD7, AC012535.1,
LACTB2, XKR9, ENSG00000285579, ELOC, RBIS, RMDN1, OTUD6B, OTUD6B-AS1, CFAP418-AS1, PTDSS1, TRHR, AC016405.1, TMEM65, ENSG00000289405, AC083843.2, COMMD5, IFT74, B4GALT1, B4GALT1-AS1, NOL6, TMEM252, TMEM252-DT, ENSG00000288771, CEMIP2, UBQLN1,
UBQLN1-AS1, LOC112268032, NXNL2, GNG10, FBXW2, RABEPK, MIR3960, MIR2861, CDK9, GOLGA2, SWI5, PTPA, ENSG00000224988, ENSG00000289000, SETX, CSF2RA, SYAP1, PHKA2, ENSG00000286724, ZNF81, UBQLN2, ATP1B4, XIAP, OCRL, ZNF280C,
IDH3G, SSR4, ENSG00000289893, UBE4B, SZRD1, USP48, RPL26P8, PAFAH2, ENSG00000289452, EPB41, RNU5E-6P, GPBP1L1, RPL21P25, LOC105378710, ENSG00000290102, OSBPL9, TXNDC12, CPT2, NFIA-AS1, LINC01758, MIR760, AHCYL1, CIMAP3, PTPN22, ATP1A1,
GNRHR2, ENSG00000291242, RNU2-17P, LYSMD1, ENSG00000163156, AL513523.3, RPS27, IL6R, SLC50A1, MTX1, KHDC4, IQGAP3, FCRL2, CD1D, NECTIN4, POU2F1, TNN, DHX9, ENSG00000287808, SWT1, TRMT1L, RGS18, BTG2, BTG2-DT, ELK4,
COQ8A, TBCE, ENSG00000230813, GCSAML, MINDY3, CCDC7, ENSG00000286409, EGR2, LOC105378333, VDAC2, ENSG00000232229, KIF11, PAWRP1, MRPL43, TWNK, SFXN3, RNU2-43P, NPM3, ELOVL3, SFR1, LOC105378482, TACC2, FAM24B, C10orf88B, CTBP2,
AL592071.1, PHLDA2, OR52I1, EIF4G2, DCDC1, WT1, WT1-AS, CSTF3-DT, GLYATL1P2, ENSG00000255139, TMEM216, SNORA57, CSKMT, ENSG00000255432, C11orf98, HNRNPUL2, HNRNPUL2-BSCL2, FKBP2, LOC114841035, ARL2, ARL2-SNX15, RAB1B, RIN1, SLC29A2, PITPNM1,
IGHMBP2, MRPL21, FOLR3, ENSG00000256448, PLEKHB1, AP001372.1, AP001085.1, MIR548AL, SERPINH1, ANKRD42-DT, LOC124902727, SMCO4, AP000943.1, ENSG00000255666, CEP57, CASP1, POGLUT3, ZC3H12C, PIH1D2, NKAPD1, NCAM1, AP003392.4, H2AX, GRAMD1B, FYRD1,
ENSG00000255045, TMEM218, LTBR, NOP2, BORCS5, LOH12CR2, CENPUP2, MIR4302, PPFIBP1, FAR2, ENSG00000257680, MIR4698, LMBR1L, NR4A1, AC025259.1, PDE1B, RNF41, COQ10A, SLC26A10P, MON2, TBK1, ENSG00000289283, AC025575.1, RN7SKP172, UBE3B,
RPL6, TAOK3, RSRC2, KNTC1, ARL6IP4, AC122688.2, ZNF84-DT, CRYL1, GPR12, MTIF3, ENSG00000289827, NUDT15, ITM2B, RB1-DT, AL161421.1, ARL11, BORA, MZT1, LMO7, ENSG00000203441, ENSG00000258806, TRAV23DV6, TRDD3, DAD1, ENSG00000273618,
DHRS4, DHRS4L2, LINC01551, AL162464.1, ENSG00000258608, NEMF, GPR137C, PELI2, AL138995.1, L3HYPDH, JKAMP, LINC03033, LINC01303, CHURC1-FNTB, CHURC1, FUT8, ENSG00000276116, SIPA1L1-AS1, AC004828.1, ACOT2, AF111167.1, ENSG00000289340, FLVCR2, ENSG00000258668, TSHR,
NRDE2, CPSF2, NDUFB1, ENSG00000258404, TRAF3, ENSG00000288610, SECISBP2L, GABPB1, ENSG00000244879, GABPB1-IT1, ENSG00000259709, ICE2, RORA-AS1, SPG21, MAN2C1, ENSG00000260274, IMP3, IDH3A, ARNT2-AS3, ENSG00000291212, UNC45A, ENSG00000272888, RPL26P5, PGAP6, RPL23AP5,
ZNF213, UBN1, CARHSP1, CARHSP1-DT, LOC105371079, ZC3H7A, IQCK-AS1, ENSG00000290675, SPN, QPRT, ENSG00000238045, CDIPT, AC120114.2, CDIPTOSP, TMEM219, CD2BP2, ENSG00000260219, ZNF48, ENSG00000261332, ZNF267, ENSG00000280376, VPS35, CAPNS2, PSME3IP1, POLR2C,
CIAO2B, CES2, PHAF1, GABARAPL2, C16orf46, ENSG00000245059, OSGIN1, TAF1C, ENSG00000260340, ENSG00000289336, WDR81, ENSG00000289977, USP22, DHRS7B, KCNJ12, RPL34P31, WSB1, SPAG5, EFCAB5, NSRP1, AC104984.2, hsa-mir-423, MIR423, MIR3184, AC104984.3,
RNU6-990P, ENSG00000264538, MIR4733, LOC100287808, ARL5C, NR1D1, MIR6867, SMARCE1, AC073508.3, LINC00910, ENSG00000288909, HROB, DBF4B, HEXIM1, AC142472.1, HOXB5, ENSG00000248278, SNF8, ENSG00000289021, SPATA20, ANKRD40, SPAG9, MRPS23, VEZF1, MKS1,
LOC105371841, AC005972.3, PITPNC1, NOL11, CPSF4L, ARHGDIA, NAPG, RNMT, MIMS1, AC011731.1, RIOK3, AC016383.2, TCF4, LINC03110, AC021594.1, CFD, C19orf25, SPPL2B, LSM7, EEF2, FEM1A, AC005523.1, ZNF557, MBD3L3, ZNF317,
ZNF699, ZNF266, ENSG00000287275, ENSG00000266978, TYK2, KEAP1, C19orf38, SMARCA4, ZNF433-AS1, ZNF44, ENSG00000269419, ANKLE1, RPL18A, LSM4, CD22, HCST, ZNF146, ZNF565, ZNF585A, ZNF585B, ZFP30, GGN, SPRED3, AC011455.1, ENSG00000290031,
RN7SL718P, ZNF180, ERCC1, GIPR, SYMPK, PRKD2, NPAS1, CCDC9, AC008532.1, DBP, ENSG00000268157, JOSD2, ZNF350, ZNF841, ZNF160, LILRA6, LOC124904784, RPL23AP79, HPCAL1, PDIA6, GREB1, LINC01376, PUM2, BABAM2, RBKS,
ENSG00000288553, GEMIN6, EML4, MCFD2, PPP1R21, ENSG00000272663, LOC101927089, ENSG00000233723, LINC02245, TGOLN2, ENSG00000290110, USP39, CIAO1, SNRNP200, COX5B, RNF149, SULT1C4, ACTR3-AS1, C2orf76, DBI, LINC01826, VMA22, IMP4, DAPL1, WDSUB1,
BAZ2B-AS1, MARCHF7, AC009961.1, PSMD14-DT, DLX2, MAP3K20, CAVIN2, C2orf69, LOC101927687, SGO2, NIF3L1, PPIL3, RPL23AP36, RNU6-474P, IKZF2, FN1, ENSG00000230695, RHBDD1, MFF, MFF-DT, HDAC4-AS1, TRIB3, CENPB, LINC01730, ZNF133,
THBD, ENSG00000279164, ENSG00000279322, PXMP4, AL035458.2, EIF6, ENSG00000235214, MROH8, RPN2, MANBAL, WFDC10A, ENSG00000287335, SNAI1, CSTF1, RNU6-1146P, ENSG00000159216, MX2, DGCR2, MIR3199-1, MIR3199-2, ENSG00000237977, MIR3928, TIMP3, Z82215.1, MAFF,
DDX17, RPL3, SNORD43, TNRC6B, POLDIP3, CNTN4, GHRL, EAF1, METTL6, EOMES, LOC124900559, ENSG00000287958, ULK4, NKTR, ENSG00000288717, MAP4, UQCRC1, GLYCTK, DCP1A, ENSG00000163602, NIT2, GOLGB1, ENSG00000288868, RUVBL1, DPPA4P2,
SDHBP1, LOC105374134, IFT80, PDCD10, SERPINI1, TBL1XR1, MFN1, DCUN1D1, ALG3, EEF1AKMT4, EEF1AKMT4-ECE2, POLR2H, PPP1R2, TMEM175, GAK, TADA2B, CFAP184, LINC01097, TMEM33, ENSG00000249771, POLR2B, NOA1, ENSG00000289942, UTP3, RUFY3,
RASGEF1B, DMP1-AS1, HERC6, CCSER1, TET2, SEC24D, PGRMC2, TMEM184C, ENSG00000251298, MAP9, STOX2, GOLPH3, ENSG00000272086, AC022441.2, GZMA, DIMT1, RNU6-724P, SAP18P1, F2R, ENSG00000225407, SERINC5, ENSG00000288741, RASA1, ENSG00000288740, MAN2A1,
COMMD10, ENSG00000271918, SNX2, TGFBI, ARAP3, LARS1, HMGXB3, TIGD6, TTC1, ENSG00000253512, KCNIP1-AS1, UIMC1, FOXF2, MIR6720, RIOK1, CAGE1, PRL, AL133268.4, BTN2A2, ENSG00000290055, BTN1A1P1, ENSG00000290032, OR2B2, LINC00533, TRIM31,
TUBB, ENSG00000229596, KRT18P9, ENSG00000272374, DINOL, MAD2L1BP, CD2AP, PKHD1-AS1, PAQR8, CGAS, PGM3, RWDD2A, ZNF292, LOC124901355, ORC3, RARS2, SNX3, ENSG00000286562, RNY3P11, SMPD2, PPIL6, WASF1, CDC40, LINC01013, BCLAF1,
LOC124901408, SF3B5, PCMT1, MTHFD1L, RNASET2, ENSG00000249141, WDR27, C6orf120, ENSG00000285733, LFNG, C1GALT1, ENSG00000236318, RNA5SP227, SKAP2, TAX1BP1, TAX1BP1-AS1, TNS3, SEMA3A, NAMPT, SAMTOR, ENSG00000004866, ZNF800, ENSG00000273297, RNU6-85P, ZNF862,
ENSG00000239911, LOC105375610, PRSS51, MIR320A, INTS9, HMBOX1, MIR3148, GINS4, LINC02947, RNU6ATAC32P, CRH, AC009812.1, RNU11-6P, AC090572.3, OSGIN2, TMEM64, SLEAR, AZIN1, ENSG00000289653, RIMS2, DCSTAMP, SQLE, NSMCE2, WASHC5, AC079015.1,
PTP4A3, MINCR, SLC52A2, PLPP6, BRD10, AL442638.1, DFFBP1, CD72, TLN1, TRMT10B, EXOSC3, AL583839.1, ANKS6, GRIN3A, ENSG00000261094, GOLGA1, DNM1, AL161785.2, AL136141.1, SNHG7, TOR4A, LINC01283, MED14, ENSG00000234636, PQBP1,
TIMM17B, AWAT1, PIN4, CSTF2, ALG13, ZBTB33, STAG2, ENSG00000232412, LOC124900500, MBNL3, ENSG00000241489, ENSG00000231600, EIF1AY, TTTY10, SDF4, ZBTB17, AUNIP, AL033528.2, PAQR7, ENSG00000229786, NUDC, PTP4A2, AC114489.1, YBX1, ENSG00000285728,
AKR1A1, NSUN4, RNF11, ITGB3BP, EFCAB7, SPATA1, GNG5, ENSG00000223653, TMED5, CCDC18, AL049796.1, EXTL2, AC104506.1, CFAP276, ENSG00000288803, DENND2D, CD2, ENSG00000270719, RNU1-151P, VPS45, ENSG00000285184, MRPL9, AL513523.4, AL358472.3, THBS3,
GBA1, MSTO1, LOC124900449, SLC25A44, SMG5, TMEM79, ENSG00000288835, ATP1A4, AL592295.4, AL592295.5, PBX1, TADA1, ENSG00000272205, TIPRL, TNFSF18, CENPL, DARS2, LOC124904687, ENSG00000238061, ZBTB41, AC096631.1, AC119673.1, SLC26A9, RHEX, RPS6KC1,
PYCR2, ENSG00000255835, SNORA14B, TOMM20, OR2T2, ENSG00000270111, ENSG00000289328, LINC02643, RASSF4, TMEM72-AS1, AL353801.3, CDK1, SAR1A, DNAJB12, MICU1, AL512662.2, ENSG00000278333, CEP55, ACTR1A, MXI1, ENSG00000273904, PTPRE, MMP26, OR51F3P, COPB1,
CALCB, E2F8, ENSG00000278822, AL049629.1, PDHX, SLC1A2-AS1, KBTBD4, NDUFS3, FADS1, RAB3IL1, TUT1, ENSG00000255508, ROM1, EML3, MEN1, SYVN1, DPF2, ENSG00000290061, AP002807.1, ARRB1, EMSY, TMEM126B, FAM76B, DYNC2H1, GRIA4,
ENSG00000290078, ENSG00000246100, BUD13, BUD13-DT, PCSK7, RNF214, TMPRSS13, UBE4A, HMBS, PHC1, ATF7IP, ENSG00000244573, ENSG00000290040, DNM1L, VDR, ATP6V1FP2, ATP5F1B, PIP4K2C, RAP1B, ENSG00000139323, GALNT4, ENSG00000270344, CLLU1, ENSG00000205056, ENSG00000257345,
KRT19P2, TMPO, TXNRD1-AS1, TCP11L2, PPTC7, TMEM116, ERP29, NRAV, MLEC, ENSG00000279001, EP400, ZNF84, ENSG00000225039, SPART, ZC3H13, CPB2-AS1, RNU2-6P, GUCY1B2, ENSG00000290856, SPRY2, DNAJC3, DNAJC3-DT, UPF3A, HAUS4, MIR4707,
CIROP, DCAF11, RNF31, ENSG00000259529, ARHGAP5, ENSG00000258655, ENSG00000258493, SRP54, ENSG00000258704, DNAAF2, LOC105370489, TXNDC16, PSMC6, MAPK1IP1L, AL390816.1, SPTB, TTC9-DT, ENSG00000259115, PAPLN, NPC2, ISCA2, EIF2B2, ESRRB, ENSG00000258402, VASH1,
ENSG00000288762, FOXN3, FOXN3-AS1, DICER1-AS1, TCL1A, LINC02285, LOC124903386, MARK3, COA8, ENSG00000256500, RNA5SP392, EHD4, AC018926.2, HMGB1P33, ADAM10, ENSG00000286897, AC100839.2, AC007950.2, ZNF609, RBPMS2, RNU5A-1, SNAPC5, MIR4512, LINC01169, ITGA11,
PARP6, ENSG00000286505, ISG20, ENSG00000288872, AC015660.2, AC015660.5, MEF2A, UBE2I, AC120498.9, MSRB1, MMP25, OR1F1, AC087190.2, ACSM3, PRKCB, MVP, TK2, CDH3, PDF, ZNF19, DHX38, TXNL4B, LINC01572, ENSG00000260479, RNF166,
ENSG00000262810, CAMKK1, ENSG00000227495, MED31, WRAP53, RPL9P2, MIR4522, FLOT2, AC024267.6, RHOT1, RHBDL3, SLFN12L, ENSG00000267321, CCL23, STARD3, CCR7, AC067852.3, VPS25, RNU6-1137P, TMUB2, ASB16-AS1, ENSG00000261575, ENSG00000291018, ENSG00000289599, ENSG00000204584,
TSPOAP1, RPL17P41, KCNJ2, AC064805.1, UNK, MIR4738, ENSG00000279572, C1QTNF1, AP006219.2, PTPN2, RNF125, ENSG00000263917, MIR3975, MIR5583-1, MIR5583-2, PIK3C3, ARK2N, ELAC1, ENSG00000267699, ENSG00000279811, ATP8B3, REXO1, LRG1, ENSG00000267385, SLC25A23,
YIPF2, TIMM29, AC011472.3, DHPS, ENSG00000285589, TRMT1, ADGRE2, ENSG00000290070, UBA52, ENSG00000213999, ENSG00000064489, RFXANK, BORCS8, ZNF714, ENSG00000269303, LINC01531, COX6B1, NFKBID, YIF1B, EIF3K, SNRPA, CYP2T1P, LYPD4, CIC, ZNF221,
ZNF230, ZNF230-DT, ZNF226, AC138470.2, OPA3, SIX5, ZNF701, ENSG00000251431, ZNF772, ENSG00000268163, ENSG00000268266, ZBTB45, RNASEH1, RNASEH1-DT, ENSG00000286905, TAF1B, ODC1, ENSG00000257135, LINC00954, ENSG00000217718, SELENOI, DPY30, ENSG00000288937, ENSG00000228262, ENSG00000252804,
LINC01121, RPS27A, CLHC1, PRORSD1P, LOC644456, SLC1A4, AAK1, IMMT, AC009309.1, TMEM87B, AC093675.1, AMANZI, POLR2D, RAB6C, RAB6C-AS1, PSMD14, DYNC1I2, HNRNPA3, AC079305.3, MIR4444-1, PLEKHA3, TFPI, VIL1, WNT6, MIR1244-1,
PDE6D, MTERF4, ENSG00000289253, SNRPB, UBOX5, FASTKD5, RNA5SP478, FRG1CP, ENSG00000291100, HCK, RBM39, ENSG00000231470, RBL1, AL136172.1, LOC124904917, ENSG00000234967, DDX27, ATP5F1E, ENSG00000289837, SAMD10, USP25, USP16, AF129075.2, YBEY, PRMT2,
TRMT2A, RANBP1, MED15, CCDC116, ENSG00000289564, IGLVV-66, IGLV11-55, ENSG00000211673, ENSG00000227755, ENSG00000235689, ENSG00000275307, ENSG00000276965, CYTH4, AL031587.4, RANGAP1, PNPLA3, TBC1D22A, ITPR1, ENSG00000224082, MRPS25, EIF1B, ENTPD3-AS1, CCR9, ENSG00000236930, RNA5SP132,
NISCH, GLT8D1, SPCS1, PSMD6, UQCRHP4, ZBTB11, ZBTB11-AS1, RPL24, ENSG00000244119, RABL3, GTF2E1, HACD2, ENSG00000239523, ASTE1, NEK11, ENSG00000239641, PLSCR4P1, TM4SF1-AS1, SERP1, P2RY12, ENSG00000289315, LOC100287290, RPL35AP10, AC079910.1, ACTL6A,
ENSG00000289201, RFC1, RNA5SP160, ATP10D, ENSG00000286294, SNORA26, DANCR, LOC107986281, MIR4449, EXOC1, PPBPP2, CCNG2, LOC100421142, PCAT4, PRDM8-AS1, FGF5, ABCG2, RPL21P49, AC108075.1, MFSD8, ABHD18, SFRP2, WDR17, ING2, ING2-DT,
ENSG00000250767, AC112187.3, CDC20B, ANKRD55, IPO11, PPWD1, CENPK, TRIM23, TRAPPC13, SHLD3, NSA2, GFM2, ENSG00000289317, ZFYVE16, MSH3, DHFR, COX7C, TMEM161B, TMEM161B-DT, FAM81B, ERAP1, AC009126.1, CHD1, LOC100289230, GIN1,
PPIP5K2, PDZPH1P, FBXL17, ENSG00000286503, ENSG00000289260, ENSG00000271849, WDR36, AC008572.1, SRP19, HINT1, SOWAHA, LECT2, AC008438.2, WDR55, HARS2, HARS1, ARHGAP26-AS1, ADRB2, GRPEL2, ENSG00000285736, MED7, PWWP2A, PANK3, BRCC3P1, NHP2,
ENSG00000289726, ZNF354A, ZNF354B, SERPINB1, RIPK1, AL031123.5, ADTRP, ENSG00000227803, MBOAT1, H4C9, POM121L2, H2BC17, H2AC17, PSORS1C1, HLA-DPA1, MIR3925, BYSL, MED20, ENSG00000288721, POLR1C, YIPF3, GTPBP2, LINC03040, TRAM2-AS1, COX7A2,
ENSG00000287294, PNRC1, PNRC1-DT, ENSG00000289988, AL359987.1, TRMT11, HECA, LRP11, RAET1E-AS1, ENSG00000216624, PAPOLB, DAGLB, INTS15, AK3P3, HOXA1, HOTAIRM1, ENSG00000276528, AQP1, NT5C3A, DBNL, ENSG00000288746, YKT6, MIR4657, FASTKD4, LINC03211,
LOC100996437, STAG3L4, ABCF2P2, NSUN5, GTF2I, FZD1, RBM48, CALCR, ARPC1A, ENSG00000284292, LOC105375421, PDAP1, BUD31, PTCD1, CPSF4, SLC12A9, SLC12A9-AS1, MUC12-AS1, ALKBH4, LRWD1, MIR5090, ENSG00000235354, SMIM30, ENSG00000289630, MDFIC,
COPG2, AC234644.2, GHET1, SSPOP, SLC4A2, ENSG00000254091, TNKS, LOC100128993, RNU4-71P, AC108449.3, LETM2, PDE7A, ENSG00000272192, ENSG00000245910, ARFGEF1, ARFGEF1-DT, ENSG00000253721, ENSG00000288966, MSC-AS1, AC022893.3, LY96, PEX2, ENSG00000288756, ZBTB10, LINC02839,
CFAP418, RNU4-83P, ATP6V1C1, AP003550.1, CDK5P1, MTSS1, ENSG00000253438, AC103764.1, FBXL6, KANK1-AS1, KLF4P1, JAK2, KLHL9, MTAP, ENSG00000264545, IFT74-AS1, ENSG00000214020, RNU6-765P, AGTPBP1, ENSG00000165121, ENSG00000231799, ENSG00000289031, MIRLET7F1, MIRLET7A1, TMEM38B,
SLC31A2, C5, OR1B1, RABGAP1, ENSG00000286718, SPTAN1, LOC101929270, FUBP3, ABL1, NUP214, FAM78A, RNU6ATAC, EIF1AX-AS1, GK, ATP7A, ENSG00000248503, NXT2, WDR44, IL13RA1, UTP14A, RBMX, MTMR1, ABCD1, SSU72, SSU72-AS1,
LOC124900441, CTNNBIP1, KIAA2013, CPLANE2, RPL11, SYF2, AL031432.4, SLC9A1, WASF2, FGR, PTAFR, YTHDF2, ENSG00000289291, LOC400748, ZNF362, ZMYM6, ENSG00000271741, AL513220.1, ZMPSTE24, ENSG00000259943, RNU6-369P, NASP, ENSG00000289407, RAD54L, ORC1,
PRPF38A, ZYG11B, ATG4C, GNG12-AS1, ZNHIT6, EVI5, ENSG00000271578, PSMA5, OLFML3, CD58, ENSG00000203855, BOLA1, H2AC21, SEMA6C, ENSG00000289288, AL589765.1, SPRR2A, S100A2, THBS3-AS1, MIR92B, ENTREP3, AL353807.2, ETV3, OR10AA1P, CFAP45,
ENSG00000279430, SDHC, BLZF1, NME7, PRRC2C, TPR, ODR4, ZC3H11A, DSTYK, NUAK2, ENSG00000236942, SLC41A1, ENSG00000286619, HHAT, LINC00467, ENSG00000287033, LBR, ENSG00000223282, LOC124904530, ENSG00000227934, DESI2, SH3BP5L, MIR3124, ZNF692, ZNF692-DT,
ENSG00000205488, PHYH, RPP38, RPP38-DT, CCNY, ZNF33A, IPMK, EIF4EBP2, MCU, MYOZ1, ANXA11, LIPN, KIF20B, AL157400.3, FRA10AC1, GOT1, LBX1-AS1, KCNIP2, CALHM2, SMNDC1, GPAM, ENSG00000228485, BTBD16, CLUHP5, SIRT3,
PSMD13, OR52K1, OR51I1, MRPL17, ENSG00000291143, ENSG00000273677, MIR4487, PRG3, GLYATL1, AP000640.1, STIP1, ENSG00000289486, ESRRA, CAPN1, CAPN1-AS1, FRMD8, AP006287.2, MRPL11, RHOD, ENSG00000179038, RPL36AP38, EMSY-DT, ENDOD1, CASP4, NPAT,
DIXDC1, ENSG00000289124, SLC37A2, FOXRED1, SRPRA, LINC02731, TIGAR, RN7SL380P, ATN1, SLC2A3, STYK1, ENSG00000256237, RERG, CMAS, KLHL42, MANSC4, FGD4, SLC38A2, RPAP3, ENSG00000257433, AC121338.2, OR8S1, KMT2D, MAP3K12, HOXC10,
CD63, RPS26, AC034102.3, PA2G4, AC024884.2, DDIT3, AC135279.4, YEATS4, CAPS2, ENSG00000266923, LOC105369908, SCYL2, DEPDC4, ENSG00000257193, AC084876.1, CAMKK2, ENSG00000289831, UBC, MIR5188, ADGRD1, EP400P1, CHFR, ENSG00000236617, ZNF140, PARP4,
ENSG00000230256, ENSG00000289617, ZAR1L, BRCA2, TRIM13, SUGT1, SUGT1-DT, DIAPH3, TDRD3, PCDH20, UGGT2, ZIC2, OR4T1P, TRAJ13, SLC7A8, PSME2, IRF9, IPO4, AL136295.17, CHMP4A, ENSG00000254692, ENSG00000289979, LINC02282, AL392023.2, FKBP3,
DDHD1, DDHD1-DT, ARID4A, RHOJ, PPP2R5E, ENSG00000261242, WDR89, LOC105370532, MAX-AS1, AL355076.2, DCAF5, SRSF5, ACOT4, ENSG00000288797, DLST, NEK9, AL049780.2, PSMC1, ENSG00000275198, ATXN3, ENSG00000259088, BRF1, IGHV3-41, IGHVII-49-1, NOP10,
NUTM1, AC078909.1, ENSG00000259307, MIR4310, PLA2G4E-AS1, VPS39, ENSG00000261002, USP8, TMOD3, LIPC, TPM1, SMAD3, IQCH, LOC124903523, ENSG00000260152, AC105020.6, CHRNA5, MESD, AP3B2, TTLL13, ENSG00000261147, ENSG00000258476, BAIAP3, SNORA3C, SNX29,
NPIPB2, ENSG00000283421, ENSG00000280400, SH2B1, MAPK3, DNAJA2, DNAJA2-DT, AC023813.1, LOC105371240, USB1, ZNF319, ENSG00000261278, TSNAXIP1, RANBP10, THAP11, IST1, MON1B, ARLNC1, HSBP1, ENSG00000288849, MIR5093, AC130343.2, KIAA0753, LOC122526780, TXNDC17,
SLC16A13, SHBG, PIGS, UTP6, C17orf75, AC015911.2, AC006441.3, BRCA1, LINC02210, LINC02210-CRHR1, GOSR2, ENSG00000261886, ENSG00000262633, ENSG00000262879, NPEPPS, UBE2Z, VMP1, PTRH2, WFDC21P, C17orf58, ENSG00000266117, KCNJ2-AS1, ENSG00000228007, CYTH1, CANT1,
SLC26A11, SGSH, LOC101928855, SLC16A3, ENSG00000262001, AP001496.1, MEX3C, PMAIP1, KDSR, KDSR-DT, ENSG00000278971, CNDP2, ENSG00000266312, CACTIN, AC005594.1, FUT3, C3, ADAMTS10, ZNF121, KRI1, TMED1, WDR83OS, ENSG00000269590, STX10, PRKACA,
BRD4, RASAL3, F2RL3, BABAM1, ENSG00000269307, FKBP8, KXD1, ZNF253, POP4, TSHZ3, GRAMD1A, IGFLR1, ACTMAP, B3GNT8, SMG9, ZNF222, ENSG00000267022, ENSG00000267144, ZNF224, ZNF234, ENSG00000289428, RTN2, PPM1N, HNRNPMP2, SEC1P,
FTL, ENSG00000267990, ENSG00000269580, ZNF611, MYADM, TARM1, EPN1, AC008735.2, RN7SL525P, TRIM28, ENSG00000267858, LOC124907725, ENSG00000225642, ADAM17, ENSG00000271855, LOC124900536, LOC101929691, MIR4757, RPS25P3, ENSG00000232963, SNX17, CCDC121, GPN1, EHD3, SPAST,
YIPF4, HNRNPLL, SRSF7, ATP6V1E2, RHOQ, EPCAM, WDPCP, MDH1, AC012368.1, LINC01805, C2orf42, ENSG00000271536, HK2, CHMP3, CYTOR, ENSG00000284879, ZNF514, ZNF2, ENSG00000289685, KANSL3, LINC02611, RGPD8, SFT2D3, ARL6IP6, PRPF40A,
CIRSR, SCRN3, CERKL, FAM171B, ANKAR, OSGEPL1, OSGEPL1-AS1, HIBCH, AC067945.4, ENSG00000203435, AC114760.2, GTF3C3, AC007879.3, IDH1, IDH1-AS1, ARMC9, SCLY, THAP4, TASP1, RRBP1, CST9LP2, RNA5SP482, CDK5RAP1, ENSG00000288878, RNU4-40P,
TOP1, UBE2C, CDH22, ZFAS1, AL391097.3, PPP1R3D, FAM217B, ENSG00000156273, KCNE1, DOP1B, KCNJ15, BRWD1, ENSG00000255568, ENSG00000274225, C21orf58, TUBA8, MIF, LHFPL7, ZMAT5, UQCR10, TUG1, LIMK2, C1QTNF6, LGALS2, ANKRD54,
EIF3L, APOBEC3A, ENSG00000272834, ZC3H7B, PACSIN2, TTLL1, ENSG00000230634, TRNT1, TBC1D5, NGLY1, STT3B, SLC25A38, ZNF619, ENSG00000229072, CTNNB1, ENSG00000186448, ENSG00000233509, TNNC1, ENSG00000239828, ABHD10, AC026341.1, TIMMDC1, ENSG00000272662, PLXNA1, RNA5SP139,
CEP63, ENSG00000288700, SPSB4, ATR, EIF2A, MINDY4B, SLC33A1, ENSG00000284952, LOC105374174, SSR3, ENSG00000242285, PARL, RPSAP31, ENSG00000283765, ABCC5-AS1, ST6GAL1, OPA1, EEF1A1P23, ENSG00000233058, SDHAP2, ENSG00000289219, NCBP2, NCBP2AS2, RNA5SP155, EXOC1-AS1,
ADGRL3, ENSG00000250677, ENSG00000214559, CISD2, COL25A1, COL25A1-DT, ALPK1, RN7SKP235, ENSG00000250980, TRAPPC11, RWDD4, ENSG00000271538, C5orf22, DROSHA, TCP1P2, ENSG00000270513, CCDC152, AC008945.1, ENSG00000177738, AC008786.1, LRRC70, MRPS27, AP3B1, ENSG00000251001, LUCAT1,
ARB2A, ARB2A-DT, RPL7P18, PAM, LOC101930276, TMED7, TMED7-TICAM2, RNU6-373P, MIR3936HG, RPL36P11, JAKMIP2, RPS14, ENSG00000280161, ENSG00000271361, ENSG00000288612, ENSG00000270504, LOC105374901, AL158817.1, EDN1, AL033539.1, RIPOR2, H4C1, HFE, LINC00240, ENSG00000287966,
HLA-B, ENSG00000271581, SNORA38, ENSG00000289282, ENSG00000291302, HLA-DRB1, ENSG00000288879, SRSF3, ENSG00000219222, EXOSC8P1, TRAM2, GCLC, EEF1A1, ENSG00000229862, SRSF12, RRAGD, CASP8AP2, MMS22L, CCNC, FYN, ENSG00000288916, L3MBTL3, EPM2A, UST, TAB2,
ENSG00000201628, TFB1M, AMZ2P2, HNRNPA1P49, TNRC18, ENSG00000290091, UMAD1, ENSG00000283549, MACC1, GIRGL, RNU6-1103P, ENSG00000278020, ENSG00000277553, TMSB4XP3, EEPD1, LOC124900242, TRGVB, TRG-AS1, ENSG00000226212, AUTS2, ENSG00000225969, RCC1L, GNAI1, CD36, LMTK2,
LAMTOR4, ENSG00000288976, LRRC4, MIR129-1, TMEM209, MKRN1, DENND2A, TRBV13, TMEM139, CLCN1, ZNF786, LINC00996, GIMAP2, DNAJB6, BLK, ENSG00000255144, CSGALNACT1, ATP6V1B2, NUDT18, LOC124901864, ENSG00000259196, POFUT3, ERLIN2, LOC102723701, AC009630.2,
AC113139.1, NSMAF, RAB2A, MIR5708, RIPK2, NBN, ENSG00000254387, RPL30, ENSG00000288752, RNF19A, ANKRD46, AC100822.1, ENSG00000254275, LOC124902026, HSF1, BOP1, AL159169.3, PSIP1, RMRP, CCDC107, RNF38, PTGER4P2-CDK2AP2P2, AL353752.2, ENSG00000237747, FOXE1,
RAD23B, ENSG00000259953, WDR31, ENSG00000274919, MIR181A2HG, MIGA2, ENSG00000226355, LOC124900275, EDF1, LINC02908, FUT7, MIR602, TMSB4X, GRPR, RPL6P30, USP9X, ELK1, ENSG00000235416, RPS4X, ZMAT1, ARMCX5, ARMCX5-GPRASP2, BEX4, SLC25A53, BCORL1,
PABIR2, B3GALT6, AGTRAP, RNA5SP41, AL031283.3, BX284668.6, ENSG00000290122, LINC00339, LINC01635, ENSG00000289694, ENSG00000289014, LUZP1, LYPLA2, HMGCL, CNKSR1, ENSG00000284543, AL109945.1, MIR3605, SMIM12, AGO3, BMP8B-AS1, ZNF684, RN7SL326P, PPIH, OOSP1P1,
DOCK7, DOCK7-DT, ROR1-AS1, UBE2U, AL513166.1, LOC100421400, NSRP1P1, BCL10, ODF2L, SELENOF, KYAT3, RBMXL1, AGL, SASS6, TRMT13, ENSG00000226822, AL390066.1, POLR3C, RNF115, RNVU1-8, FMO5, ENSG00000289419, MLLT11, PSMD4, ZNF687,
ZNF687-AS1, CRTC2, PMVK, AL451085.1, RUSC1, RUSC1-AS1, OR6Y1, CD247, ENSG00000289466, KLHL20, CACYBP, LOC105371622, ENSG00000270711, TSEN15, KLHL12, IKBKE-AS1, PPP2R5A, LOC105372984, ITPKB, ENSG00000289377, MTR, ENSG00000224014, OR2L5, ZNF672, AL355303.1,
ENSG00000279575, CAMK1D, RSU1, LOC105376435, AL160291.1, MKX, AL590068.1, ITGB1, ENSG00000290887, ZNF487, ENSG00000223910, NCOA4, ENSG00000289636, ZNF488, ANK3, CDH23, CAMK2G, AL589863.1, LINC00856, RPL11P3, ACTA2, ENSG00000275693, HPSE2, CHUK, ENSG00000227492,
BLOC1S2, KAZALD1-DT, RPS15AP29, ENSG00000234699, TIAL1, ENSG00000234569, PSTK, BUB3, IFITM2, ENSG00000288681, IFITM1, TRIM5, PPFIBP2, SBF2, MIR3159, CCDC34, TTC17, AC087276.2, SPI1, MPEG1, LINC02739, OSBP, PRPF19, ENSG00000257052, MIR1908
